Organism: Sus scrofa
Source: TISSUES (Jensen lab), experiments channel; confidence from 1 to 5 (part 3 of 3)
Aspect: BrendaTissueOBO

Genes annotated directly: confidence 1, Array, continued:
I3L7K4_PIG, I3LFU3_PIG, I3LK97_PIG, I3LKY7_PIG, IAH1, IARS1, IARS2, IBTK, ICA1L, ICE1, ICE2, ID2, IDH3A, IDH3B, IDH3G, IDS, IER3IP1, IFI35, IFI44, IFIT2, IFIT5, IFRD1, IFT172, IFT46, IFT52,
IFT88, IGF1, IGF1R, IGF2BP2, IGF2BP3, IGF2R, IGFBP4, IGFBP7, IGSF3, IKBKB, IKBKE, IKZF4, IKZF5, IL13RA1, IL17B, IL17D, IL17F, IL17RA, IL1R1, IL4R, ILDR1, ILK, IMMT, IMP4, IMPA1,
ING2, ING3, ING4, INHA, INIP, INO80, INPP4A, INPP4B, INPP5A, INPP5B, INPP5F, INPP5K, INPPL1, INSIG1, INTS1, INTS12, INTS14, INTS2, INTS3, INTS4, INTS6, INTS6L, INTS7, INTS8, INTS9,
INVS, IP6K1, IPO11, IPO13, IPO8, IPO9, IQCE, IQSEC1, IRAG1, IRAK1, IRAK2, IRAK3, IRAK4, IREB2, IRF1, IRF2, IRF3, IRF9, IRS1, ISG15, ITGA1, ITGA10, ITGA2, ITGA3, ITGA4,
ITGA5, ITGA6, ITGA9, ITGAL, ITGAV, ITGB1, ITGB1BP1, ITGB2, ITIH5, ITK, ITPK1, ITPR3, ITPRIP, ITSN1, IVD, JADE2, JAK2, JAML, JARID2, JAZF1, JMJD6, JPT1, JPT2, JTB, JUP,
K7GKB8_PIG, K7GLM8_PIG, K7GNK3_PIG, K7GSB8_PIG, KALRN, KANK4, KANSL1, KANSL2, KANSL3, KAT14, KAT2A, KAT6A, KAT6B, KAT7, KAT8, KATNA1, KATNAL1, KATNIP, KBTBD7, KBTBD8, KCNA3, KCNC2, KCNC3, KCNE5, KCNIP2,
KCNJ8, KCNMA1, KCNMB1, KCNN3, KCNN4, KCNQ5, KCTD2, KCTD20, KCTD3, KCTD5, KCTD9, KDELR1, KDM1A, KDM1B, KDM3A, KDM4A, KDM4C, KDM5A, KDM5B, KDM7A, KDM8, KDR, KHDRBS3, KHNYN, KIAA0040,
KIAA1549, KIAA1671, KIDINS220, KIF11, KIF13B, KIF14, KIF15, KIF16B, KIF1B, KIF20B, KIF21B, KIF23, KIF24, KIF4A, KIF7, KIFAP3, KIFBP, KIFC1, KIRREL1, KIT, KITLG, KIZ, KLF1, KLF13, KLF3,
KLF4, KLF6, KLHDC10, KLHDC3, KLHL18, KLHL2, KLHL22, KLHL42, KLHL5, KLHL9, KMT2C, KMT2D, KPNA3, KRAS, KREMEN1, KSR1, KTI12, KYAT3, KYNU, L2HGDH, LAMA2-2, LAMA4, LAMB1, LAMC2, LAMTOR1,
LAMTOR3, LAMTOR4, LAMTOR5, LANCL2, LAPTM4B, LAPTM5, LARP4, LARP4B, LAS1L, LATS1, LBP, LCAT, LCK, LCORL, LCP2, LDAH, LDB1, LDLRAP1, LEMD3, LEO1, LEPROT, LGALS3, LGALS7, LGALSL, LHB-2,
LHFPL4, LHPP, LIAS, LIFR, LIG1, LIG3, LIMD1, LIMD2, LIMS1, LIMS2, LIN37, LIN54, LIN7C, LIPA, LIPE, LIPG, LIX1L, LMAN1, LMBR1, LMBRD1, LMNB2, LMO3, LMO4-2, LMO7, LMTK2,
LNPEP, LNX2, LOC100152824, LOC100153205, LOC100153468, LOC100153598, LOC100154128, LOC100154179, LOC100155572, LOC100156664, LOC100511937, LOC100512174, LOC100512195, LOC100513291, LOC100513346, LOC100513863, LOC100513889, LOC100514909, LOC100515534, LOC100515551, LOC100515554, LOC100515643, LOC100515837, LOC100517129, LOC100517524,
LOC100518170, LOC100519177, LOC100519473, LOC100521688, LOC100521877, LOC100522225, LOC100522401, LOC100522569, LOC100522887, LOC100523244, LOC100523310, LOC100524144, LOC100524431, LOC100524855, LOC100524873, LOC100524999, LOC100525318, LOC100620521, LOC100621521, LOC100622590, LOC100623255, LOC100624086, LOC100624149, LOC100624152, LOC100624226,
LOC100624329, LOC100626318, LOC100626604, LOC100736566, LOC100737265, LOC100737768, LOC100738642, LOC102158693, LOC102159861, LOC102161654, LOC102162486, LOC102164547, LOC102165849, LOC102166678, LOC106504189, LOC106506400, LOC110255326, LOC110255360, LOC110257159, LOC110257935, LOC110258620, LOC641352, LONP2, LPAR1, LPGAT1,
LPIN1, LPIN3, LPP, LRATD2, LRBA, LRCH3, LRIG1, LRIG2, LRP10, LRP6, LRPAP1, LRPPRC, LRR1, LRRC1, LRRC20, LRRC27, LRRC28, LRRC40, LRRC41, LRRC45, LRRC47, LRRC57, LRRC58, LRRC8A, LRRC8B,
LRRCC1, LRRFIP1, LRRIQ4, LRRK1, LRRK2, LRRN4, LSG1, LSM1, LSM14A, LSM2, LSM3, LSM6, LSMEM2, LTA, LTBP1, LTBP2, LTN1, LUC7L, LUC7L3, LUZP1, LXN, LY75, LY9, LYAR, LYN,
LYPLA1, LYZ, LYZL6, LZIC, LZTS1, LZTS2, M6PR, MAB21L2, MAD2L1, MAD2L1BP, MADCAM1, MADD, MAGED1, MAGI3, MAK16, MALT1, MAML2, MAN1A1, MANBAL, MANEA, MANF, MANSC4, MAP1B, MAP1LC3B, MAP2K4,
MAP3K2, MAP3K3, MAP3K9, MAP4K1, MAP4K3, MAP4K4, MAPDA, MAPK14, MAPK4, MAPK6, MAPK8, MAPKAPK2, MAPKAPK3, MAPKAPK5, MAPKBP1, MARCHF5, MARCHF6, MARCKS, MARVELD3, MAST4, MASTL, MAT2B, MATN4, MAU2, MAVS,
MAZ, MBD5, MBD6, MBIP, MBNL2, MBOAT2, MBP, MBTD1, MBTPS1, MBTPS2, MCAT, MCCC2, MCFD2, MCM10, MCM3, MCM3AP, MCM4, MCM8, MCMBP, MCOLN2, MCPH1, MCTP2, MCU, MCUR1, MDC1,
MDM4, MDN1, ME2, ME3, MECP2, MED1, MED12L, MED14, MED15, MED17, MED23, MED27, MED7, MED9, MEF2A, MEGF6, MEGF9, MEMO1, MEP1A, MEP1B, MERTK, MESD, MESP2, METAP1, METTL16,
METTL25, METTL3, METTL4, METTL6, METTL9, MEX3A, MEX3C, MFN2, MFNG, MFSD11, MFSD6, MFSD8, MGAM2, MGAT5, MGLL, MGME1, MGMT, MGP, MIA3, MICAL1, MICAL2, MICAL3, MICU1, MID1, MIEF1,
MIEN1, MIER1, MIER3, MIF, MIF4GD, MIMS2, MINK1, MINPP1, MIOS, MIR105-1, MIR1224, MIR130B, MIR133B, MIR1343, MIR149, MIR181A-1, MIR182, MIR185, MIR192, MIR195, MIR210, MIR212, MIR23A, MIR23B, MIR320,
MIR324, MIR326, MIR338, MIR342, MIR370, MIR383, MIR503, MIR574, MIR7-2, MIR874, MIR935, MIS18BP1, MITF, MKKS, MKNK1, MKRN1, MLH1, MLLT10, MLXIP, MMD, MME, MMP1, MMP12, MMP15, MMP2,
MMS19, MMS22L, MMUT, MNAT1, MON2, MORC2, MORC3, MORF4L2, MORN4, MOSPD1, MOSPD2, MOSPD3, MOV10, MPC2, MPDU1, MPDZ, MPHOSPH8, MPP7, MPPE1, MPPED2, MPZL3, MRC1, MRE11, MRM1, MROH1,
MRPL1, MRPL13, MRPL14, MRPL18, MRPL19, MRPL20, MRPL3, MRPL35, MRPL38, MRPL39, MRPL45, MRPL47, MRPL48, MRPL52, MRPL53, MRPS15, MRPS17, MRPS2, MRPS21, MRPS22, MRPS24, MRPS26, MRPS34, MRPS35, MRRF,
MRTFA, MRTFB, MSH2, MSH4, MSI2, MSL1, MSL2, MSRB3, MST1R, MTA3, MTARC2, MTCH1, MTCL2, MTERF1, MTERF3, MTF1, MTFR1L, MTFR2, MTHFD1, MTHFD2, MTHFD2L, MTHFR, MTHFSD, MTIF2, MTM1,
MTMR1, MTMR10, MTMR14, MTMR2, MTMR3, MTMR7, MTMR9, MTO1, MTPAP, MTR, MTREX, MTSS1, MTSS2, MTTP, MTUS1, MVP, MX2, MXD1, MXI1, MYBBP1A, MYC, MYCBP2, MYD88, MYEF2, MYH1,
MYH15, MYLK, MYNN, MYO10, MYO1A, MYO1E, MYO1G, MYO5A, MYO6, MYO7B, MYO9A, MYOF, MYSM1, N4BP1, N4BP2, NAA10, NAA15, NAA16, NAA35, NAA60, NAAA, NAALADL2, NAB2, NABP1, NABP2,
NACC1, NAGK, NALF2, NAMPT, NAPA, NAPB, NAPG, NASP, NAV1, NAV3, NAXE, NBEAL1, NBEAL2, NBL1, NBN, NCALD, NCAM1, NCAPD2, NCAPD3, NCAPG, NCAPH, NCBP1, NCBP2, NCBP3, NCEH1,
NCF1, NCK1, NCKAP1, NCL, NCOA2, NCOA4, NCOA5, NCOA7, NCOR2, NCS1, NCSTN, ND6, NDC1, NDC80, NDEL1, NDFIP1, NDFIP2, NDST2, NDUFA9, NDUFAB1, NDUFAF1, NDUFAF2, NDUFB2, NDUFS1, NDUFS2,
NDUFS6, NDUFS7, NDUFV3, NECAP2, NEDD1, NEDD4L, NEDD8, NEDD9, NEIL1, NEIL3, NEK1, NEK4, NEK7, NEK9, NELFE, NEMF, NEMP2, NEO1, NES, NFASC, NFATC2, NFKB1, NFKBIA, NFKBIE, NFKBIL1,
NFKBIZ, NFS1, NFX1, NFXL1, NFYB, NFYC, NGEF, NGLY1, NHEJ1, NHERF1, NHERF2, NHLRC2, NHSL1, NIBAN2, NICN1, NID1, NIF3L1, NIFK, NIN, NIPAL1, NIPAL3, NIPBL, NIPSNAP1, NIPSNAP3A, NIT1,
NKAPD1, NKD1, NKG7, NLN, NLRC3, NLRC5, NLRP12, NMD3, NME1, NME4, NME6, NME7, NMT1, NNT, NOC3L, NOL11, NOL12, NOL3, NOL4L, NOLC1, NOM1, NONO, NOP10, NOP53, NOPCHAP1,
NOS2, NOTCH2, NOTCH4, NOVA1, NOVA2, NOX1, NPAS2, NPC1, NPC2, NPEPL1, NPEPPS, NPL, NPPC, NPR1, NPTN, NPW, NR1D2, NR1H2, NR2C1, NR2F2, NR3C1, NR4A3, NRARP, NRBF2, NRBP1,
NRDC, NREP, NRF1, NRM, NRP1, NRROS, NRSN2, NSD2, NSDHL, NSF, NSFL1C, NSL1, NSMAF, NSUN2, NT5C, NT5DC1, NT5DC2, NTAN1, NTN1, NTRK3, NUAK1, NUB1, NUBP1, NUCB1, NUDC,
NUDCD1, NUDT21, NUDT7, NUF2, NUMA1, NUP107, NUP133, NUP153, NUP155, NUP188, NUP205, NUP214, NUP54, NUP62, NUP98, NUS1, NXN, NXT2, OAF, OAS1, OAT, OBI1, OBSL1, ODR4, OFD1,
OGDH, OGFOD1, OGFOD2, OGFRL1, OIP5, OPA1, OPTN, OR13G1, ORAI3, ORC1, ORC3, ORC4, ORC5, ORC6, ORMDL1, ORMDL2, ORMDL3, OSBPL1A, OSBPL3, OSMR, OSTC, OSTF1, OSTM1, OTC, OTUD4,
OTULIN, OTULINL, OXCT1, OXR1, OXSR1, P2RX5, P2RY10, P2RY13, P2RY14, P4HA3, PA2G4, PABIR2, PABPC1L, PABPC4, PABPN1L, PACC1, PACS1, PACSIN2, PAEP, PAF1, PAFAH1B1, PAFAH1B2, PAFAH2, PAG1, PAK1,
PAK6, PALS2, PAN2, PAN3, PANK1, PANK2, PANK3, PANK4, PAPOLG, PAPPA, PAPSS2, PARD6G, PARK7, PARL, PARM1, PARN, PARP1, PARP11, PARP12, PARP16, PARP2, PARP3, PARP4, PARP8, PARVA,
PARVG, PATZ1, PAX2, PAXBP1, PBK, PBX1, PBXIP1, PCBD1, PCBP4, PCCB, PCDH7, PCF11, PCGF2, PCGF5, PCIF1, PCK1, PCM1, PCNX1, PCNX4, PCOLCE, PCSK1N, PCSK5, PCSK7, PCYOX1, PCYT1A,
PDAP1, PDCD11, PDCD4, PDCD5, PDCD7, PDCL, PDCL3, PDE1A, PDE1C, PDE3A, PDE4B, PDE5A, PDE6D, PDE9A, PDGFC, PDGFD, PDGFRA, PDIK1L, PDK1, PDK3, PDLIM3, PDLIM5, PDP1, PDPK1, PDPR,
PDS5B, PDSS1, PDSS2, PDXK, PDZD8, PEA15, PEAK1, PEBP1, PECAM1, PECR, PEDS1, PEG3, PELO, PEMT, PERP, PES1, PEX1, PEX19, PEX5, PEX6, PFAS, PFDN2, PFKFB2, PFKL, PFN2,
PGAM2, PGAP6, PGD, PGM1, PGM2, PGM2L1, PGP, PGRMC1, PGS1, PHACTR3, PHB1, PHB2, PHC3, PHETA2, PHEX, PHF12, PHF19, PHF2, PHF8, PHKA2, PHLDA1, PHLPP1, PHRF1, PHTF2, PI16,
PI4K2A, PI4KB, PIGA, PIGB, PIGC, PIGN, PIGO, PIGP, PIGR, PIGT, PIGU, PIH1D1, PIK3C2A, PIK3C2B, PIK3CD, PIK3R5, PIKFYVE, PIM1, PINX1, PIP4K2C, PIP4P1, PIP5K1A, PIP5KL1, PISD, PITPNA,
PITPNM2, PITPNM3, PJA2, PKIA, PLA1A, PLA2G2C, PLA2G3, PLA2G7, PLAA, PLAC8, PLAGL1, PLBD2, PLCB1, PLCB2, PLCE1, PLEC, PLEK2, PLEKHA1, PLEKHA2, PLEKHA3, PLEKHA5, PLEKHA6, PLEKHA8, PLEKHB2, PLEKHF1,
PLEKHG2, PLEKHM1, PLEKHM3, PLEKHO1, PLIN1, PLIN2, PLK3, PLK4, PLPBP, PLPP2, PLPP4, PLPP5, PLS3, PLSCR4, PLTP, PLXNA1, PLXNA4, PLXNB3, PMPCB, PMS2, POC1B, POF1B, POFUT4, POGK, POGLUT1,
POGZ, POLB, POLD1, POLD2, POLD3, POLE, POLE3, POLG, POLR1B, POLR1D, POLR1E, POLR1H, POLR2B, POLR2C, POLR2G, POLR2M, POLR3A, POLR3C, POLR3D, POLR3F, POLR3GL, POLR3K, POM121C, PON2, POP7,
POPDC1, POPDC2, POSTN, POT1, POU2AF1, PPARD, PPARG, PPARGC1A, PPCS, PPHLN1, PPIB, PPIE, PPIF, PPIG, PPIH, PPIL1, PPIL2, PPIL4, PPIP5K1, PPM1F, PPM1G, PPM1L, PPM1M, PPP1R10, PPP1R12B,
PPP1R12C, PPP1R15A, PPP1R15B, PPP1R16B, PPP1R7, PPP1R8, PPP1R9A, PPP1R9B, PPP2CB, PPP2R2A, PPP2R5A, PPP2R5C, PPP6R1, PPP6R3, PPTC7, PRAP1, PRCC, PRDM1, PRDM4, PRDX3, PREB, PRELID3B, PRELP, PREP, PREX1,
PRIM1, PRIM2, PRIMA1, PRKAA1, PRKAB2, PRKAG1, PRKAR2B, PRKCE, PRKCH, PRKCI, PRKCQ, PRKD1, PRKD2, PRKG2, PRLR, PRM1, PRMT1, PRMT2, PRNP, PROCR, PRPF3, PRPF39, PRPF4, PRPF40A, PRPF6,
PRPS1, PRPS2, PRPSAP2, PRR13, PRR14L, PRR30, PRRG1, PRRT1, PRRT3, PRSS36, PRTFDC1, PRUNE1, PRUNE2, PSEN1, PSIP1, PSKH1, PSMA3, PSMB3, PSMB7, PSMB9, PSMC1, PSMC5, PSMC6, PSMD1, PSMD10,
PSMD11, PSMD12, PSMD3, PSMD6, PSMD7, PSMD8, PSME2, PSME4, PSMF1, PSPC1, PTAR1, PTBP2, PTCD3, PTGES, PTGES2, PTGIS, PTK2B, PTPN1, PTPN12, PTPN13, PTPN14, PTPN3, PTPN4, PTPN9, PTPRA,
PTPRE, PTPRK, PTPRS, PTRH1, PTTG1, PTTG1IP, PUF60, PUM1, PUM3, PUS1, PUS10, PWP1, PWWP3A, PXDC1, PXMP4, PYGB, PYGL, PYGO1, PYURF, QPRT, QTMAN, R3HDM1, RAB11A, RAB11FIP2, RAB15,
RAB18, RAB19, RAB22A, RAB23, RAB27A, RAB27B, RAB29, RAB30, RAB31, RAB35, RAB3D, RAB3GAP1, RAB3GAP2, RAB3IP, RAB40B, RAB4A, RAB6A, RAB8B, RAB9A, RABGEF1, RABIF, RAC2, RACGAP1, RAD17, RAD18,
RAD21, RAD51, RAD51AP1, RAD54B, RAI14, RALA, RALB, RALGAPA1, RALGDS, RALGPS1, RALGPS2, RALY, RAMP2, RANBP10, RANBP3, RANBP6, RANGAP1, RAP1GAP2, RAP1GDS1, RAP2C, RAPGEF2, RAPGEF5, RAPH1, RARRES2, RARS1,
RASA2, RASAL2, RASGEF1A, RASGRP3, RASIP1, RB1, RBAK, RBBP5, RBBP6, RBCK1, RBKS, RBL2, RBM10, RBM14, RBM15, RBM17, RBM18, RBM19, RBM22, RBM26, RBM38, RBM47, RBM48, RBM4B, RBM5,
RBM6, RBM7, RBM8A, RBMS1, RBMS2, RBPJ, RBSN, RCAN1, RCBTB1, RCHY1, RCOR1, RCOR3, RDH11, RDX, RECQL, REEP3, REEP6, REL, RELCH, RELL1, RELT, REPS1, RER1, RERE, REST,
RET, RETREG1, RETREG2, RETREG3, RETSAT, REV3L, REXO2, REXO5, RFC1, RFC2, RFC4, RFC5, RFK, RFLNA, RFTN1, RFWD3, RFX1, RFX3, RFX5, RGL1, RGL2, RGMA, RGS1, RGS10, RGS16,
RGS2, RGS4, RGS6, RHBDD1, RHNO1, RHOB, RHOJ, RHOQ, RHOT1, RHOU, RHPN2, RIC1, RIC3, RIC8B, RICTOR, RIDA, RIF1, RILPL1, RILPL2, RIMS1, RIN3, RING1, RINL, RIOK3, RIPK1,
RIPOR2, RIT1, RLF, RLIM, RMDN1, RMI2, RMP64, RNASE1, RNASEH2B, RNASET2, RND3, RNF103, RNF11, RNF111, RNF114, RNF115, RNF125, RNF13, RNF139, RNF144A, RNF145, RNF149, RNF150, RNF170, RNF181,
RNF19A, RNF2, RNF224, RNF26, RNF40, RNF41, RNF44, RNF5, RNFT2, RNGTT, ROBO1, ROCK1, ROCK2, ROMO1, RORA, RPA1, RPA3, RPAP2, RPE, RPF2, RPL13A, RPL21, RPL24, RPL27A, RPL3,
RPL32, RPL35, RPL38, RPL39, RPL7, RPLP1, RPP21, RPP30, RPP38, RPP40, RPRD1B, RPS19, RPS2, RPS23, RPS25, RPS6KA1, RPS6KA3, RPS6KB1, RPS6KC1, RPS7, RPS8, RRAGC, RRAS, RRBP1, RRM2,
RRP15, RRP1B, RSAD2, RSC1A1, RSF1, RSL1D1, RSPO3, RSPRY1, RSRC2, RTCB, RTF1, RTF2, RTL1, RTL6, RTN4IP1, RTN4R, RTTN, RUFY2, RUMY1, RUNX2, RUVBL1, RWDD4, RXRB, RYBP, RYK,
RYR2, S100A11, S100A6, S1PR2, S1PR3, SACK1A, SACM1L, SAE1, SAMD4B, SAMD8, SAMSN1, SAP130, SAP30BP, SAP30L, SAR1A, SARAF, SARM1, SARS1, SART3, SASH3, SASS6, SBDS, SBF1, SBNO2, SC5D,
SCAF11, SCAF4, SCAF8, SCAI, SCAMP2, SCAMP3, SCAPER, SCARA3, SCARB1, SCART1, SCD, SCD5, SCFD1, SCFD2, SCIMP, SCIN, SCLY, SCMH1, SCML1, SCO1, SCPEP1, SCRN3, SCYL2, SDC2, SDCCAG8,
SDE2, SDF2, SDF4, SDK1, SEC11A, SEC14L1, SEC22A, SEC23A, SEC23B, SEC23IP, SEC24B, SEC24C, SEC24D, SEC61A1, SEC61B, SEC62, SEC63, SECISBP2, SECISBP2L, SELENON, SELL, SEM1, SEMA3C, SEMA4A, SEMA4D,
SEMA4G, SEMA5A, SEMA6D, SEMA7A, SENP1, SENP3, SENP5, SEPTIN1, SEPTIN11, SEPTIN2, SEPTIN5, SERINC1, SERINC3, SERINC4, SERPINB1, SERPINB9, SERPINE1, SERPINE2, SERPINF1, SERPINH1, SERTAD3, SESN1, SESN3, SETBP1, SETD2,
SETD3, SETD5, SETD7, SETDB1, SETDB2, SETX, SF3B4, SF3B6, SFMBT2, SFRP1, SGCA, SGCD, SGCE, SGK1, SGMS1, SGO1, SGO2, SGPP1, SGPP2, SGSH, SH2D1A, SH2D3C, SH3BGRL, SH3BGRL2, SH3BP2,
SH3D19, SH3GLB1, SH3PXD2A, SH3PXD2B, SH3RF1, SH3YL1, SHANK1, SHC1, SHCBP1, SHISA5, SHISA9, SHQ1, SHTN1, SIAE, SIDT2, SIGIRR, SIK3, SIKE1, SIN3A, SIPA1L1, SIT1, SKA1, SKA2, SKAP2, SKIC2,
SKIC8, SLA-DMB, SLA-DOA, SLA2, SLAMF7, SLC10A3, SLC10A7, SLC12A6, SLC15A1, SLC16A1, SLC16A5, SLC17A5, SLC18A2, SLC19A1, SLC1A5, SLC22A17, SLC22A23, SLC25A1, SLC25A11, SLC25A12, SLC25A13, SLC25A17, SLC25A24, SLC25A26, SLC25A29,
SLC25A35, SLC25A36, SLC25A37, SLC25A38, SLC25A4, SLC25A40, SLC25A43, SLC25A44, SLC26A6, SLC28A2, SLC29A3, SLC2A10, SLC2A12, SLC2A4, SLC2A8, SLC30A1, SLC30A4, SLC30A5, SLC30A7, SLC33A2, SLC35B3, SLC35B4, SLC35E3, SLC35F2, SLC37A1,
SLC37A4, SLC38A12, SLC38A5, SLC38A6, SLC38A9, SLC39A11, SLC39A14, SLC39A7, SLC39A9, SLC3A1, SLC40A1, SLC41A2, SLC41A3, SLC43A2, SLC45A3, SLC46A3, SLC49A4, SLC4A7, SLC50A1, SLC51A, SLC51B, SLC5A9, SLC60A1, SLC61A1, SLC66A3,
SLC6A17, SLC6A19, SLC6A6, SLC71A1, SLC7A8, SLC8A1, SLC8A2, SLC8B1, SLC9A1, SLC9A2, SLC9A6, SLC9A7, SLC9A8, SLC9A9, SLCO2B1, SLCO3A1, SLCO5A1, SLIRP, SLMAP, SLTM, SMAD2, SMAD9, SMAP1, SMARCA2, SMARCA4,
SMARCAD1, SMARCAL1, SMARCB1, SMARCC1, SMARCC2, SMARCD1, SMARCD2, SMC1A, SMC2, SMC6, SMG5, SMG6, SMIM11, SMIM15, SMNDC1, SMPD3, SMPD4, SMPDL3A, SMPDL3B, SMS, SMTN, SMU1, SMYD2, SNAP23, SNAP29,
SNAPC1, SNAPC3, SND1, SNF8, SNORC, SNRK, SNRNP200, SNRNP40, SNRNP48, SNRPA, SNRPA1, SNRPG, SNTB2, SNW1, SNX1, SNX10, SNX13, SNX14, SNX17, SNX19, SNX2, SNX25, SNX27, SNX29, SNX3,
SNX30, SNX5, SNX7, SNX9, SOAT1, SOCS3, SOCS4, SOCS5, SOD2, SOD3, SORBS1, SORCS1, SORT1, SOS1, SOX13, SOX17, SOX9, SP110, SP2, SP4, SPAG1, SPAG5, SPAG9, SPAST, SPATS2,
SPATS2L, SPC25, SPCS3, SPDL1, SPECC1L, SPG11, SPG7, SPI1, SPINT2, SPNS2, SPO11, SPOCK2, SPOCK3, SPOP, SPOPL, SPPL2A, SPPL3, SPRED1, SPRED2, SPRTN, SPRY1, SPRYD7, SPTAN1, SPTLC1, SRBD1,
SRC, SRCAP, SREK1IP1, SRGAP2, SRP54, SRP68, SRP72, SRP9, SRPRB, SRPX, SRRT, SRSF10, SRSF4, SRSF5, SRSF6, SRSF9, SS18, SS18L2, SSBP1, SSBP4, ssc-miR-199b-5p, ssc-miR-296-5p, ssc-miR-30a-5p, ssc-miR-455-3p, ssc-miR-769-3p,
SSH1, SSH3, SSPN, SSR1, SSR3, SSRP1, SSTR5, SSX2IP, ST14, ST3GAL1, ST3GAL2, ST3GAL3, ST6GALNAC2, ST6GALNAC4, ST7, ST7L, ST8SIA1, STAG1, STAM, STAMBP, STAMBPL1, STARD3, STARD7, STAT5A, STAT5B,
STAU1, STEAP3, STIM2, STIP1, STK10, STK24, STK26, STK3, STK35, STK38, STMN2, STOM, STOX2, STRADA, STRBP, STRN4, STT3B, STUB1, STX2, STX5, STXBP3, STXBP6, STYK1, STYX, SUCLA2,
SUCLG2, SUCO, SUDS3, SUFU, SUN2, SUOX, SUPT20H, SUPT3H, SUPT4H1, SUPT5H, SUPT6H, SUPT7L, SUPV3L1, SUSD3, SUSD6, SUV39H1, SVIL, SYAP1, SYCE2, SYF2, SYK, SYMPK, SYNDIG1, SYNE1, SYNE4,
SYNGAP1, SYNGR1, SYNM, SYPL1, SYT12, SYTL2, SZT2, TAB1, TAB3, TADA1, TADA2A, TADA2B, TADA3, TAF15, TAF4, TAF4B, TAF5L, TAGLN2, TAL1, TANC2, TANGO2, TAOK2, TAPBPL, TAPT1, TARBP1,
TARDBP, TASOR, TATDN1, TATDN2, TAX1BP1, TBC1D1, TBC1D10A, TBC1D13, TBC1D15, TBC1D22A, TBC1D22B, TBC1D23, TBC1D31, TBC1D9, TBCD, TBCE, TBCK, TBL2, TBPL1, TBX3, TBXAS1, TC2N, TCEANC, TCEANC2, TCERG1,
TCF25, TCF4, TCF7L2, TCN2, TCTN1, TDG, TDP2, TDRD3, TEAD3, TEAD4, TEC, TEK, TENM1, TENT5A, TENT5C, TEP1, TERF1, TERF2, TERF2IP, TES, TESK1, TESPA1, TET1, TET3, TEX10,
TEX261, TEX264, TFAM, TFB1M, TFEB, TFF2, TFF3, TFG, TFIP11, TFRC, TGFBR1, TGFBRAP1, TGM2, THAP11, THAP12, THBS1, THEMIS2, THG1L, THOC1, THOC6, THOC7, THRA, THRB, THSD4, THUMPD2,
THUMPD3, THY1, TIA1, TIGAR, TIMCC, TIMD4, TIMM21, TIMM50, TIMP1, TIMP3, TINF2, TIPARP, TIPIN, TIPRL, TJP1, TKT, TLCD3A, TLDC2, TLE3, TLK1, TLN1, TLR10, TLR4, TLR5, TLR8,
TLR9, TM2D2, TM2D3, TM7SF3, TM9SF2, TM9SF4, TMA7, TMBIM1, TMBIM4, TMC7, TMCC1, TMCC3, TMCO1, TMED4, TMED8, TMEFF2, TMEM106B, TMEM120B, TMEM127, TMEM128, TMEM135, TMEM141, TMEM144, TMEM154, TMEM156,
TMEM165, TMEM167B, TMEM170A, TMEM175, TMEM176A, TMEM176B, TMEM181, TMEM183A, TMEM184A, TMEM184B, TMEM184C, TMEM191C, TMEM192, TMEM203, TMEM209, TMEM214, TMEM229B, TMEM230, TMEM231, TMEM236, TMEM243, TMEM245, TMEM248, TMEM254, TMEM255A,
TMEM255B, TMEM259, TMEM260, TMEM263, TMEM268, TMEM278, TMEM33, TMEM37, TMEM39A, TMEM41A, TMEM41B, TMEM43, TMEM45B, TMEM47, TMEM54, TMEM62, TMEM63B, TMEM68, TMEM70, TMEM87A, TMLHE, TMOD3, TMTC1, TMTC2, TMTC3,
TMUB1, TMX1, TMX3, TMX4, TNC, TNFAIP3, TNFAIP8, TNFRSF11A, TNFRSF18, TNIP1, TNKS, TNPO1, TNPO2, TNPO3, TNRC18, TNRC6B, TNRC6C, TNS1, TNS3, TOM1L1, TOMM20, TOMM34, TOP2B, TOR1AIP1, TOR3A,
TOX, TOX3, TOX4, TP23, TP53, TP53BP1, TP53INP2, TP53RK, TPP2, TPPP, TPPP3, TPRA1, TPST1, TRA2A, TRADD, TRAF1, TRAF3, TRAF4, TRAF5, TRAIP, TRAK2, TRAM2, TRANK1, TRAP1, TRAPPC13,
TRAPPC2L, TRAPPC4, TRAPPC8, TRAPPC9, TRARG1, TRAT1, TRDMT1, TRERF1, TRIAP1, TRIB1, TRIM14, TRIM23, TRIM24, TRIM25, TRIM26, TRIM27, TRIM33, TRIM39, TRIM47, TRIM8, TRIM9, TRIP11, TRIT1, TRMT10A, TRMT112,
TRMT13, TRMT2A, TRMT6, TRNAU1AP, TRPC1, TRPC4AP, TRPM7, TRPS1, TRUB1, TSC1, TSC22D2, TSEN15, TSFM, TSKU, TSNAX, TSPAN14, TSPYL1, TSPYL2, TSSK4, TSTD2, TTBK1, TTC1, TTC14, TTC22, TTC28,
TTC3, TTC31, TTC33, TTC39A, TTC39C, TTC7B, TTC9C, TTF2, TTI1, TTI2, TTK, TTLL1, TTLL10, TTLL12, TTLL5, TTPAL, TTYH2, TTYH3, TUBB1, TUBB4A, TUBG2, TUBGCP3, TULP4, TUSC3, TUT7,
TVP23C, TWF1, TWF2, TWSG1, TXLNG, TXN2, TXNDC11, TXNDC12, TXNDC5, TXNL1, TXNRD2, TYROBP, TYSND1, U2AF1L4, UAP1, UBA5, UBA6, UBALD1, UBALD2, UBASH3B, UBE2A, UBE2C, UBE2D4, UBE2H, UBE2N,
UBE2Q1, UBE2T, UBE2W, UBE2Z, UBE3B, UBE3C, UBE4B, UBFD1, UBL5, UBL7, UBP1, UBQLN4, UBR1, UBR2, UBR3, UBR7, UBTD2, UBTF, UBXN1, UBXN2B, UBXN4, UBXN7, UFC1, UFD1, UFL1,
UFM1, UGCG, UGGT1, UGP2, UGT1A6, UHMK1, UHRF2, UIMC1, ULK1, UMPS, UNC119, UNC45B, UNC5B, UNG, UNK, UPF3B, UPP1, UPRT, UQCC2, UQCR10, UQCRC1, UQCRFS1, UROS, USF3, USO1,
USP1, USP10, USP12, USP15, USP18, USP19, USP22, USP30, USP32, USP37, USP38, USP40, USP45, USP6NL, USP8, USPL1, UTP11, UTP14A, UTP20, UTP23, UTP25, UTP3, UTP4, UTRN, UXS1,
VAC14, VAMP2, VAMP3, VAMP4, VAMP7, VAPA, VARS2, VASH1, VAX1, VBP1, VCPIP1, VDAC2, VDR, VEGFA, VEZT, VGLL3, VHL, VIPR1, VIRMA, VKORC1, VKORC1L1, VMA12, VMA21, VMP1, VPS13A,
VPS13B, VPS13D, VPS28, VPS33A, VPS35, VPS35L, VPS36, VPS37A, VPS39, VPS41, VPS4A, VPS53, VPS54, VPS72, VRK1, VSIG10, VSIG4, VSIR, VSTM2A, VTA1, VTI1A, VTN, VWA5B2, WAPL, WARS1,
WASF2, WASHC1, WASHC4, WASL, WBP1, WBP1L, WDCP, WDFY4, WDHD1, WDR12, WDR13, WDR19, WDR20, WDR25, WDR26, WDR4, WDR43, WDR47, WDR48, WDR55, WDR59, WDR62, WDR7, WDR70, WDR75,
WDR76, WDR77, WDR86, WDR91, WDTC1, WFDC2, WHAMM, WHR1, WIPF2, WLS, WNT10B, WRN, WSB2, WSCD1, WT1, WTAP, WWOX, WWP1, WWP2, WWTR1, XBP1, XIAP, XK, XKR6, XPC,
XPNPEP3, XPO4, XPO5, XPO7, XPOT, XPR1, XRCC5, XRN1, XRN2, XYLT1, YAP1, YBX1, YBX3, YIPF1, YIPF2, YIPF3, YLPM1, YPEL1, ZBP1, ZBTB11, ZBTB20, ZBTB33, ZBTB35, ZBTB39, ZBTB41,
ZBTB43, ZBTB47, ZBTB6, ZBTB7A, ZBTB7C, ZC3H12D, ZC3H15, ZCCHC14, ZCCHC17, ZCCHC2, ZCCHC24, ZDHHC14, ZDHHC17, ZDHHC20, ZDHHC3, ZDHHC9, ZEB2, ZFAND2B, ZFAND3, ZFAND5, ZFC3H1, ZFHX3, ZFP14, ZFP30, ZFP36L2,
ZFP64, ZFYVE1, ZFYVE21, ZGPAT, ZHX1, ZKSCAN1, ZMIZ1, ZMIZ2, ZMPSTE24, ZMYM2, ZMYM3, ZMYM4, ZMYM5, ZMYND11, ZMYND8, ZNF106, ZNF134, ZNF142, ZNF148, ZNF217, ZNF24, ZNF280B, ZNF280C, ZNF281, ZNF292,
ZNF318, ZNF326, ZNF329, ZNF362, ZNF384, ZNF398, ZNF428, ZNF445, ZNF507, ZNF511, ZNF518B, ZNF565, ZNF609, ZNF618, ZNF664, ZNF689, ZNF70, ZNF703, ZNF706, ZNF740, ZNF75D, ZNF800, ZNF827, ZNF830, ZNF831,
ZNF862, ZNRF2, ZNRF3, ZRANB1, ZRANB2, ZSCAN26, ZSCAN29, ZWILCH, ZXDC, ZYG11B, ZYX, ZZZ3

Genes annotated directly: confidence 3, Array (64):
- DDX39B (DExD-box helicase 39B)
- SLA-DRB1 (swine leukocyte antigen complex, class II, DR beta 1)
- EEF1A1 (eukaryotic translation elongation factor 1 alpha 1)
- LAMP2 (lysosomal associated membrane protein 2)
- RPL4 (ribosomal protein L4)
- ACTR2 (actin related protein 2)
- LOC100621389-5
- RPS4X (ribosomal protein S4 X-linked)
- HLA-DRA
- COX2 (cytochrome c oxidase subunit II)
- COX3 (cytochrome c oxidase subunit III)
- SSR2 (signal sequence receptor subunit 2)
- CYTB (cytochrome b)
- ND1 (NADH dehydrogenase subunit 1)
- NFAT5 (nuclear factor of activated T cells 5)
- GAPDH (glyceraldehyde-3-phosphate dehydrogenase)
- SLA-DMA (swine leukocyte antigen complex, class II, DM alpha)
- A0A286ZUD7_PIG
- TMSB4X (thymosin beta 4 X-linked)
- PPP1CC (protein phosphatase 1 catalytic subunit gamma)
- JCHAIN (joining chain of multimeric IgA and IgM)
- SLC25A5 (solute carrier family 25 member 5)
- NUDT3 (nudix hydrolase 3)
- YWHAB (tyrosine 3-monooxygenase/tryptophan 5-monooxygenase activation protein beta)
- IGF2 (insulin like growth factor 2)
- COX1 (cytochrome c oxidase subunit I)
- HNRNPF (heterogeneous nuclear ribonucleoprotein F)
- ANPEP (alanyl aminopeptidase, membrane)
- PAK2 (p21 (RAC1) activated kinase 2)
- ND5 (NADH dehydrogenase subunit 5)
- YWHAZ (tyrosine 3-monooxygenase/tryptophan 5-monooxygenase activation protein zeta)
- TMSB10 (thymosin beta 10)
- EIF4H (eukaryotic translation initiation factor 4H)
- RPS3 (ribosomal protein S3)
- ND4 (NADH dehydrogenase subunit 4)
- CYBB (cytochrome b-245 beta chain)
- CFL1 (cofilin 1)
- GPI (glucose-6-phosphate isomerase)
- ssc-miR-499-5p
- LOC100154071
- GNAS (GNAS complex locus)
- RPL8 (ribosomal protein L8)
- FKBP1A (FKBP prolyl isomerase 1A)
- HNRNPA1 (heterogeneous nuclear ribonucleoprotein A1)
- ATP6 (ATP synthase F0 subunit 6)
- ABLIM1 (actin binding LIM protein 1)
- OLA1 (Obg like ATPase 1)
- SON (SON DNA and RNA binding protein)
- ACTB (actin beta)
- ssc-miR-10a-5p
- BAG6 (BAG cochaperone 6)
- SDHB (succinate dehydrogenase complex iron sulfur subunit B)
- TMBIM6 (transmembrane BAX inhibitor motif containing 6)
- FN1 (fibronectin 1)
- PKM (pyruvate kinase M1/2)
- PTMA (prothymosin alpha)
- ND2 (NADH dehydrogenase subunit 2)
- HSPA8 (heat shock protein family A (Hsp70) member 8)
- ACTR3 (actin related protein 3)
- MUC13 (mucin 13, cell surface associated)
- LOC100158121-2
- B2M (beta-2-microglobulin)
- JAK1 (Janus kinase 1)
- ARPC2 (actin related protein 2/3 complex subunit 2)

Term: ileum
The last division of the small intestine extending between the jejunum and large intestine.
Identifier: BTO:0000620
Parent terms: part of small intestine; part of ileocecum
